Relations of Homo sapiens CCL4 in curated interaction databases, through Pathway Commons

CCL4 interacts with ACKR2 (HPRD) [PMID 9405404]; ACTR10 (BioGRID) [PMID 33961781]; ACTR1B (BioGRID) [PMID 33961781]; AGRN (BioGRID) [PMID 33961781]; AMZ2 (IntAct/BioGRID) [PMID 28514442, 33961781]; ARL13B (IntAct/BioGRID) [PMID 32296183]; ATF3 (IntAct) [PMID 33179750]; B9D1 (BioGRID) [PMID 33961781]; CCL2 (BioGRID) [PMID 28381538]; CCL3 (BioGRID/HPRD) [PMID 11278300]; CCR1 (DIP/HPRD) [PMID 7545673, 7594543, 10910894]; CCR3 (DIP/HPRD) [PMID 7622448]; CCR5 (DIP/HPRD) [PMID 9334377, 9468473, 10477718, 10498628, 12427015]; CCR8 (HPRD) [PMID 9521068]; CDC27 (BioGRID) [PMID 32076268]; CILP2 (BioGRID) [PMID 33961781]; CNR2 (IntAct/BioGRID) [PMID 32296183]; COL18A1 (BioGRID) [PMID 33961781]; CXCL13 (BioGRID) [PMID 28381538]; CXCL8 (HPRD) [PMID 8077676]; CXCR5 (DIP) [PMID 9312096]; DARS2 (BioGRID) [PMID 33961781]; DCTN3 (BioGRID) [PMID 33961781]; DCTN4 (BioGRID) [PMID 33961781]; DCTN6 (BioGRID) [PMID 33961781].
CCL4 interacts with DMAC2L (IntAct/BioGRID) [PMID 28514442, 33961781]; EBF1 (IntAct) [PMID 33179750]; EBF3 (IntAct) [PMID 33179750]; EMILIN3 (BioGRID) [PMID 33961781]; EXTL2 (BioGRID) [PMID 33961781]; GCHFR (BioGRID) [PMID 33961781]; GCM1 (IntAct) [PMID 33179750]; GJA8 (IntAct/BioGRID) [PMID 32296183]; GPR152 (IntAct/BioGRID) [PMID 32296183]; GPRC5D (IntAct/BioGRID) [PMID 32296183]; HTRA3 (BioGRID) [PMID 33961781]; IDE (IntAct) [PMID 20959807]; MAP2K1 (BioGRID) [PMID 33961781]; MAP7 (BioGRID) [PMID 33961781]; MARCHF2 (IntAct/BioGRID) [PMID 32296183]; MRM1 (IntAct/BioGRID) [PMID 32296183]; NDNF (BioGRID) [PMID 33961781]; PEX14 (IntAct/BioGRID) [PMID 28514442, 33961781]; PF4V1 (BioGRID) [PMID 28381538]; POLR1E (BioGRID) [PMID 33961781]; QSOX1 (BioGRID) [PMID 33961781]; REL (IntAct) [PMID 33179750]; SETX (BioGRID) [PMID 33961781]; SLC10A6 (IntAct/BioGRID) [PMID 32296183]; SLC18A1 (IntAct/BioGRID) [PMID 32296183].
CCL4 interacts with SLC30A2 (IntAct/BioGRID) [PMID 25416956, 31515488, 32296183]; SLC30A8 (IntAct/BioGRID) [PMID 32296183]; SLC7A1 (IntAct/BioGRID) [PMID 32296183]; TAF1 (BIND) [PMID 12808131]; TAS2R5 (IntAct/BioGRID) [PMID 32296183]; TFAP2A (IntAct) [PMID 33179750]; TFAP2B (IntAct) [PMID 33179750]; TFAP2E (IntAct) [PMID 33179750]; TIMMDC1 (IntAct/BioGRID) [PMID 32296183]; TMEM14B (IntAct/BioGRID) [PMID 32296183]; TMEM179B (IntAct/BioGRID) [PMID 32296183]; TMEM31 (BioGRID) [PMID 32296183]; TMEM86B (IntAct/BioGRID) [PMID 32296183]; UNC93A (IntAct/BioGRID) [PMID 32296183]; WT1 (IntAct) [PMID 33179750]; ZBTB10 (IntAct) [PMID 33179750]; ZIC1 (IntAct) [PMID 33179750]; ZIC3 (IntAct) [PMID 33179750]; ZNF710 (IntAct) [PMID 33179750].